Organism: Rattus norvegicus
Source: miEAA, MNDR precursor

microRNAs (1):
- rno-mir-214

microRNA set: Myocardial fibrosis
